Organism: Homo sapiens
Source: TFLink, small- and large-scale evidence

Targets (1):
NEDD4L

Transcription factor: SUPT3H (SPT3 homolog, SAGA and STAGA complex component)
